enzyme binding
Macaca mulatta, Gene Ontology annotations

Binding to an enzyme, a protein with catalytic activity.

Identifier: GO:0019899
Parent terms: is a protein binding
Child terms with annotated genes: protease binding (107); adenylate cyclase binding (7); DEAD/H-box RNA helicase binding (6); kinase binding (601); phosphatase binding (144); thioesterase binding (9); acrosin binding (4); histone acetyltransferase binding (21); glutamate-cysteine ligase catalytic subunit binding (1); lipase binding (10); histone deacetylase binding (111); phospholipase binding (15); small protein activating enzyme binding (3); ubiquitin-like protein ligase binding (259); ubiquitin-like protein conjugating enzyme binding (32); DNA topoisomerase binding (3); GTP cyclohydrolase binding (1); nitric-oxide synthase binding (5); GTPase binding (264); ATPase binding (63); RNA polymerase binding (70); DNA polymerase binding (20); histone methyltransferase binding (12)
Aspect: molecular function
Further genes annotated only to more specific terms: 1402
Evidence codes: IBA biological aspect of ancestor; IEA electronic annotation; ISS sequence or structural similarity

Genes annotated directly (3):
- RPS19BP1 (ribosomal protein S19 binding protein 1): enables, IBA; IEA
- PPP3CB (protein phosphatase 3 catalytic subunit beta): enables, IEA; ISS
- EIF4E (eukaryotic translation initiation factor 4E): enables, IEA; ISS

Genes annotated directly: enables, IEA (269):
A0A5F7Z9Q7, ABCD1, ABL1, ABL2, ADRB2, ANK1, ANK2, ANKMY2, APBA3, APH1A, APOA1, APOA2, APOA5, APOE, APP, AR, ARRB2, ATF6, ATF7, ATG3, ATP2A2, ATP5IF1, AXIN1, AXIN2, BACE1,
BLNK, BLZF1, BRCA1, BTG1, CAD, CASC3, CAT, CBX4, CCAR2, CCND1, CD4, CD40, CDH2, CFTR, CNOT12, CNTNAP2, COPS5, COTL1, CREB1, CSF3, CTNNB1, CTNNBL1, CUTA, CYB5A, CYP1A2,
DDC, DFFB, DHCR24, DIS3L, DNMT3L, DTX3L, DUOXA2, DVL1, EGFR, EGR1, EHHADH, EIF2AK3, ERN1, ESR1, ESR2, FLCN, FNTB, FOXO4, FYN, GMPPA, GOLGA7B, GOLPH3, GSTM4, H2AC13, H2AX,
HACD2, HACD3, HACD4, HAND1, HDAC10, HDAC2, HDAC3, HDAC6, HDHD2, HIF1A, HINFP, HLCS, HNRNPUL1, HOXA9, HSPA5, HSPA8, HSPA9, HYAL2, IL6R, IQCB1, ITGB3, JUN, JUND, KAT8, KDM1A,
KDM4C, KMT2E, KPNB1, KRT79, LAMP2, LAPTM5, LDB1, LOC711104, LOC717978, LOC719262, LONP2, MACROH2A1, MAP3K13, MAPK14, MAPK8, MARCHF6, MARCHF7, MAT2B, MCM10, MCM2, MCM8, MCM9, MDM2, MDM4, METTL6,
MID1, MID2, MLEC, MLH1, MMS19, MSH3, MSH6, MSN, MST1R, MYOD1, NCOA6, NDUFAF7, NEDD4, NFKBIA, NKX2-1, NLRP1, NOD2, NOP14, NOTCH1, NOTCH2, NOXA1, NOXO1, NPC2, NR2E1, NR5A1,
OGG1, PARK7, PARP1, PARP14, PARP9, PAWR, PCBP2, PCCA, PCNA, PDCD2, PDGFRB, PEX5, PEX7, PGR, PHB1, PHF6, PHLDB3, PIAS1, PKP3, PLAUR, PLCB1, PLCE1, PLSCR4, PMS1, POLB,
PPP3CA, PRKCA, PRKCD, PRKCE, PRKCH, PRKDC, PRKN, PRMT1, PRMT8, PSENEN, PTGS2, PTPN1, PUS7, PYCARD, RACK1, RAD51, RAD9A, RAF1, RANBP9, RARA, RB1, RBM47, RCOR1, RCOR2, RELA,
RFC2, RFC4, RFC5, RPA2, RPS3, RXRA, RYR1, RYR2, SARS1, SCARB2, SCN5A, SCNM1, SIRT1, SLC27A2, SLPI, SNCA, SNW1, SORT1, SPDL1, SQSTM1, SRC, STAT1, STC2, SUDS3, SUPT5H,
SYNE1, TAF10, TAL1, TARBP2, TBP, TEP1, TERF2, TF, TFEB, TGFB1, TH, THRB, TMBIM6, TNKS2, TP53, TRAF2, TRIB3, TSPAN14, TSPAN15, TSPAN17, TSPAN33, TSPAN5, TSPYL1, TTN, TUBA4A,
TUT1, U2AF2, UGT1A1, USF1, USP22, VHL, VOPP1, VSIR, WDR70, WDR76, WWOX, XRCC1, XRCC4, YES1, YWHAB, YWHAE, ZFHX3, ZFP36, ZNHIT6
